Organism: Mus musculus
Source: miEAA, GO Annotations indirect mature

microRNAs (18):
mmu-miR-184-3p, mmu-miR-24-3p, mmu-let-7b-5p, mmu-miR-466d-5p, mmu-miR-466i-5p, mmu-miR-466h-5p, mmu-miR-547-3p, mmu-miR-669m-5p, mmu-miR-466m-5p, mmu-miR-541-5p, mmu-miR-466l-5p, mmu-miR-696, mmu-miR-15a-5p, mmu-miR-466f, mmu-miR-129-5p, mmu-miR-466n-5p, mmu-miR-466j, mmu-miR-466k

microRNA set: malate-aspartate shuttle (GO:0043490)
